Relations of Homo sapiens PPIP5K1 in curated interaction databases, through Pathway Commons

PPIP5K1 interacts with ALDH3B1 (BioGRID) [PMID 33961781]; ANKRD13A (BioGRID) [PMID 33961781]; ATG7 (BioGRID) [PMID 33961781]; BUD23 (BioGRID) [PMID 22939629]; C9orf163 (BioGRID) [PMID 33961781]; CIAO2A (BioGRID) [PMID 33961781]; CIB2 (BioGRID) [PMID 33961781]; CLPB (BioGRID) [PMID 33961781]; COP1 (BioGRID) [PMID 37689310]; CRYBB3 (BioGRID) [PMID 33961781]; CUL3 (BioGRID) [PMID 35563538]; CYLD (BioGRID) [PMID 18636086]; DHDH (BioGRID) [PMID 33961781]; DHFR (BioGRID) [PMID 33961781]; DUSP16 (BioGRID) [PMID 33961781]; EEF1AKMT3 (BioGRID) [PMID 33961781]; EIF6 (BioGRID) [PMID 34079125]; FAM167A (BioGRID) [PMID 33961781]; HES6 (BioGRID) [PMID 33961781]; HMGN1 (BioGRID) [PMID 22939629]; HNRNPH1 (BioGRID) [PMID 26760575]; HSPB8 (BioGRID) [PMID 33961781]; INF2 (BioGRID) [PMID 33961781]; IRF3 (BioGRID) [PMID 18636086]; KIF20A (BioGRID) [PMID 31586073].
PPIP5K1 interacts with LSM4 (BioGRID) [PMID 22939629]; MAP2K2 (BioGRID) [PMID 33961781]; MIF4GD (BioGRID) [PMID 22939629]; MYH14 (BioGRID) [PMID 35271311]; NFKBIB (BioGRID) [PMID 33961781]; NPRL2 (BioGRID) [PMID 33961781]; NSUN5P1 (BioGRID) [PMID 33961781]; NT5C (BioGRID) [PMID 33961781]; PLEKHG7 (BioGRID) [PMID 33961781]; PPARD (BioGRID) [PMID 33961781]; PUDP (BioGRID) [PMID 33961781]; RFXANK (BioGRID) [PMID 33961781]; SF3B3 (BioGRID) [PMID 33961781]; SPHK1 (BioGRID) [PMID 33961781]; SWSAP1 (BioGRID) [PMID 33961781]; TRIM25 (BioGRID) [PMID 29117863]; TXNDC9 (BioGRID) [PMID 22939629]; UBXN6 (BioGRID) [PMID 33961781]; UPP1 (BioGRID) [PMID 33961781]; USP7 (BioGRID) [PMID 36243803]; VAC14 (BioGRID) [PMID 22939629]; YWHAG (IntAct/BioGRID) [PMID 28514442, 33961781]; ZBTB8B (BioGRID) [PMID 22939629]; ZC3H15 (BioGRID) [PMID 22939629]; ZHX1-C8orf76 (BioGRID) [PMID 33961781].